Compound: SB 265610
Species: Homo sapiens
Database: Probes & Drugs

Targets (4):
- SLC6A3 (solute carrier family 6 member 3): biochemical pActivity 5.54
- TSPO (translocator protein): biochemical pActivity 5.52
- CXCR2 (C-X-C motif chemokine receptor 2): biochemical pActivity 7.0; cellular pActivity 7.41
- ADRB3 (adrenoceptor beta 3): biochemical pActivity 5.06
